# B-cell lymphoma refractory

Organism: Homo sapiens
Source: DisGeNET, all sources
Class: Neoplastic Process

Score below 0.1, mostly text-mined (21):
- CD19 (CD19 molecule)
- CD22 (CD22 molecule)
- MYC (MYC proto-oncogene, bHLH transcription factor)
- PIK3CD (phosphatidylinositol-4,5-bisphosphate 3-kinase catalytic subunit delta)
- ARR3 (arrestin 3)
- BTK (Bruton tyrosine kinase)
- CASR (calcium sensing receptor)
- CXADR (CXADR cell adhesion molecule)
- MTOR (mechanistic target of rapamycin kinase)
- HSP90AA1 (heat shock protein 90 alpha family class A member 1)
- JAK1 (Janus kinase 1)
- PIK3CA (phosphatidylinositol-4,5-bisphosphate 3-kinase catalytic subunit alpha)
- PIK3CB (phosphatidylinositol-4,5-bisphosphate 3-kinase catalytic subunit beta)
- PIK3CG (phosphatidylinositol-4,5-bisphosphate 3-kinase catalytic subunit gamma)
- PRKAR1A (protein kinase cAMP-dependent type I regulatory subunit alpha)
- SPG7 (SPG7 matrix AAA peptidase subunit, paraplegin)
- NR1I3 (nuclear receptor subfamily 1 group I member 3)
- ABCB6 (ATP binding cassette subfamily B member 6 (LAN blood group))
- TRIM13 (tripartite motif containing 13)
- CILK1 (ciliogenesis associated kinase 1)
- CXADRP1 (CXADR pseudogene 1)

UMLS: C0855090
